Renal tubular injury
Homo sapiens, DisGeNET, all sources

UMLS: C4324374
Class: Disease or Syndrome

Score below 0.1, mostly text-mined (36):
LCN2, HAVCR1, NLRP3, ALB, KL, VNN1, CASP1, NAGLU, SCN7A, NBAS, MIOX, MIR199B, STS, CD36, CST3, EPO, FABP1, GABPA, GCG, IL1B, KNG1, LAMP2, MMP7, NFE2L2, SLC5A2,
TGFB1, XDH, RAPGEF5, OGA, VASH1, SIRT1, PYCARD, IL22, WNT4, PNPLA3, LRG1
